Organism: Mus musculus
Source: Mouse Genome Informatics, Mammalian Phenotype annotations of single-gene genotypes

Genes whose perturbation gives this phenotype (13):
- Adgrg1 (adhesion G protein-coupled receptor G1): Adgrg1<tm1Lex>/Adgrg1<tm1Lex> PMID:19515912
- Apc2 (APC regulator of WNT signaling pathway 2): Apc2<tm1Mno>/Apc2<tm1Mno> PMID:22573669
- Ass1 (argininosuccinate synthetase 1): Ass1<fold>/Ass1<fold> PMID:20724589; Ass1<bar>/Ass1<bar> PMID:20724589; Ass1<bar>/Ass1<fold> PMID:20724589
- Astn1 (astrotactin 1): Astn1<tm1Hatn>/Astn1<tm1Hatn> PMID:11861479
- Bicd2 (BICD cargo adaptor 2): Bicd2<tm1.1Hgrd>/Bicd2<tm1.1Hgrd> PMID:24614806
- Cadps2 (Ca2+-dependent activator protein for secretion 2): Cadps2<tm1Tfr>/Cadps2<tm1Tfr> PMID:17344385
- Cend1 (cell cycle exit and neuronal differentiation 1): Cend1<tm1.1Rmat>/Cend1<tm1.1Rmat> PMID:20153830
- Gnpat (glyceronephosphate O-acyltransferase): Gnpat<tm1Just>/Gnpat<tm1Just> PMID:19270340
- Kif14 (kinesin family member 14): Kif14<lag>/Kif14<lag> PMID:23308235
- Marveld1 (MARVEL (membrane-associating) domain containing 1): Marveld1<tm1.2Liy>/Marveld1<tm1.2Liy> PMID:30250269
- Plxnb2 (plexin B2): Plxnb2<tm1Matl>/Plxnb2<tm1Matl> PMID:21122816
- Pomk (protein-O-mannose kinase): Pomk<Gt(OST243203)Lex>/Pomk<Gt(OST243203)Lex> PMID:21746835
- Sema4c (sema domain, immunoglobulin domain (Ig), transmembrane domain (TM) and short cytoplasmic domain, (semaphorin) 4C): Sema4c<tm1Matl>/Sema4c<tm1Matl> PMID:21122816

Phenotype: abnormal cerebellar granule cell migration
any anomaly in the movement of cerebellar granule cell neurons from the germinal zone into the granule cell layer of the cerebellum along radial glia fibers during development of the cerebellar cortex
Identifier: MP:0009977
Parent terms: is a abnormal neuronal migration
